Organism: Schizosaccharomyces pombe
Source: PomBase single-locus phenotype annotations

Genes whose perturbation gives this phenotype (25):
- psm3 (cohesin subunit Psm3): psm3-K105R (amino_acid_mutation, Not assayed or wild type, Other) PMID:21300781; psm3-K105N,K106N (amino_acid_mutation, Not assayed or wild type, Other) PMID:21300781
- abo2 (ATPase histone chaperone): abo2delta (deletion, Other) PMID:26582768
- rap1 (telomere-binding protein Rap1): rap1-7E (amino_acid_mutation, Not assayed or wild type, reporter gene assay) PMID:31131414; rap1-7A (amino_acid_mutation, Not assayed or wild type, reporter gene assay) PMID:31131414
- wpl1 (WAPL family protein): wpl1delta (deletion, Other) PMID:21300781
- hos2 (class 1 histone deacetylase Hos2): hos2delta (deletion, Other) PMID:9628926
- spc7 (outer kinetochore KNL network protein, KNL-1 family member, blinkin, Spc7): spc7-9TE (amino_acid_mutation, Not assayed or wild type, cell growth assay) PMID:22521786
- rec8 (meiotic cohesin complex kleisin subunit Rec8): rec8-Asp-Cter (amino_acid_deletion_and_mutation, Not assayed or wild type, cell growth assay) PMID:23348717
- ima1 (inner nuclear membrane protein Ima1): ima1delta (deletion, Plasmid maintenance assay) PMID:27334362
- pab1 (serine/threonine protein phosphatase PP2A regulatory subunit B-55 Pab1): pab1::ura4+ (disruption, Not assayed or wild type, cell growth assay) PMID:9078365
- git7 (co-chaperone Git7): git7-235 (amino_acid_mutation, Not assayed or wild type, Other) PMID:12456004
- clr1 (SHREC complex intermodule linker subunit Clr1): clr1-5 (unknown, Not assayed or wild type, Other) PMID:8937982
- leo1 (RNA polymerase II-associated Paf1 complex protein Leo1): leo1::Hermes (disruption, Not assayed or wild type, Chromatin immunoprecipitation experiment) PMID:26518661
- chp2 (heterochromatin (HP1) family chromodomain protein Chp2): chp2delta(139-380) (partial_amino_acid_deletion, Not assayed or wild type, microscopy) PMID:11129054
- pmt1 (DNA methyltransferase): pmt1delta (deletion, reporter gene assay) PMID:7862522
- sld3 (DNA replication pre-initiation complex subunit Sld3): sld3-5A (amino_acid_mutation, Not assayed or wild type, reporter gene assay) PMID:21593208; sld3-9A (amino_acid_mutation, Not assayed or wild type, reporter gene assay) PMID:21593208
- dfp1 (Hsk1-Dfp1 kinase complex regulatory subunit Dfp1): dfp1-3A (amino_acid_mutation, Not assayed or wild type, cell growth assay) PMID:31000521
- dis1 (TOG/XMAP215 microtubule plus end tracking polymerase Dis1): dis1-T279A,S293A,S300A (amino_acid_mutation, Not assayed or wild type, Plasmid maintenance assay) PMID:16920624; dis1-S551A,S556A,S590A (amino_acid_mutation, Not assayed or wild type, Plasmid maintenance assay) PMID:16920624
- cdc27 (DNA polymerase delta subunit Cdc27): cdc27-P11 (amino_acid_mutation, Not assayed or wild type, Plasmid maintenance assay) PMID:8887553
- hat1 (histone acetyltransferase Hat1): hat1delta (deletion, Other) PMID:22771823
- sfh1 (RSC complex subunit Sfh1): sfh1-7 (amino_acid_mutation, Not assayed or wild type, Particle size and count assay) PMID:30155942
- clr2 (SHREC complex subunit Clr2): clr2-E22 (unknown, Not assayed or wild type, Other) PMID:8937982
- grt1 (transcription factor Grt1): grt1delta (deletion, Other) PMID:11058086
- bub3 (mitotic spindle checkpoint WD repeat protein Bub3): bub3delta (deletion, cell growth assay) PMID:22521786
- ned1 (lipin, phosphatidate phosphatase Ned1): ned1-G80A (amino_acid_mutation, Not assayed or wild type, Plasmid maintenance assay) PMID:12376568
- par1 (serine/threonine protein phosphatase PP2A regulatory subunit B-56 Par1): par1-T73D,T75D (amino_acid_mutation, Not assayed or wild type, Other) PMID:42613054; par1-T73V,T75V (amino_acid_mutation, Not assayed or wild type, Other) PMID:42613054

Phenotype: normal minichromosome loss
A cell phenotype in which minichromosomes are lost at the same frequency as in wild-type cells. Minichromosome loss occurs when one or both daughter cells do not inherit copies of a minichromosome from the mother cell, and may result from failure of minichromosome replication or segregation.
Identifier: FYPO:0001839
Parent terms: is a normal vegetative phenotype
